Organism: Mus musculus
Source: Gene Ontology annotations
Aspect: biological process
Evidence codes: IBA biological aspect of ancestor; IDA direct assay; IEA electronic annotation; IMP mutant phenotype; ISO sequence orthology; ISS sequence or structural similarity

Genes annotated directly (20):
- F12 (coagulation factor XII (Hageman factor)): involved in, IBA; IEA; ISO
- Ggt1 (gamma-glutamyltransferase 1): involved in, ISS
- Oma1 (OMA1 zinc metallopeptidase): involved in, IDA PMID:24550258; IDA PMID:24719224
- Mmp14 (matrix metallopeptidase 14 (membrane-inserted)): acts upstream of or within, IMP PMID:15572153 | involved in, IBA; IEA; ISO
- Prss3b (serine protease 3B): acts upstream of or within, IMP (has input Ctrc) PMID:21875495
- Klk1b26 (kallikrein 1-related petidase b26): acts upstream of or within, IDA PMID:1959648; IDA PMID:9507064 | involved in, IBA
- Egfbp2 (epidermal growth factor binding protein type B): acts upstream of or within, IDA PMID:1918045; IDA PMID:1959648; IDA PMID:9507064 | involved in, IBA
- Furin (furin, paired basic amino acid cleaving enzyme): involved in, IEA; ISO
- Gzmk (granzyme K): involved in, ISS; IEA; ISO
- Klk1b9 (kallikrein 1-related peptidase b9): acts upstream of or within, IDA PMID:1918045 | involved in, IBA
- Mbl2 (mannose-binding lectin (protein C) 2): acts upstream of or within, ISO
- F9 (coagulation factor IX): involved in, ISS; IBA; IEA; ISO
- Cfd (complement factor D): involved in, ISS; IEA; ISO
- Masp1 (MBL associated serine protease 1): acts upstream of or within, ISO | involved in, IEA; ISO
- C1ra (complement component 1, r subcomponent A): acts upstream of or within, ISO | involved in, ISS; IBA; ISO
- Klk1b22 (kallikrein 1-related peptidase b22): acts upstream of or within, IDA PMID:9507064 | involved in, IBA
- Ctsh (cathepsin H): involved in, IMP PMID:20435891; IBA; IEA; ISO
- Prss12 (serine protease 12 neurotrypsin (motopsin)): acts upstream of or within, IDA PMID:17223089 | involved in, IBA
- C1rb (complement component 1, r subcomponent B): acts upstream of or within, ISO | involved in, ISS; IBA; ISO
- Ctsl (cathepsin L): involved in, ISS

Genes annotated directly: involved in, ISO (13):
BC051665, C1s1, C1s2, Cts3, Cts8, Ctsj, Ctsm, F10, F2, F5, Klkb1, Masp2, Vsir

Genes annotated directly: involved in, IBA (14):
- C1rl (complement component 1, r subcomponent-like)
- Hgfac (hepatocyte growth factor activator)
- Hp (haptoglobin)
- Klk1 (kallikrein 1)
- Klk1b1 (kallikrein 1-related peptidase b1)
- Klk1b11 (kallikrein 1-related peptidase b11)
- Klk1b16 (kallikrein 1-related peptidase b16)
- Klk1b21 (kallikrein 1-related peptidase b21)
- Klk1b24 (kallikrein 1-related peptidase b24)
- Klk1b27 (kallikrein 1-related peptidase b27)
- Klk1b3 (kallikrein 1-related peptidase b3)
- Klk1b4 (kallikrein 1-related pepidase b4)
- Klk1b5 (kallikrein 1-related peptidase b5)
- Klk1b8 (kallikrein 1-related peptidase b8)

Further genes annotated to more specific terms (13):
- F11 (coagulation factor XI)
- Plaur (plasminogen activator, urokinase receptor)
- Plau (plasminogen activator, urokinase)
- Fgb (fibrinogen beta chain)
- Fga (fibrinogen alpha chain)
- Tmprss9 (transmembrane protease, serine 9)
- Dhcr24 (24-dehydrocholesterol reductase)
- Cuzd1 (CUB and zona pellucida-like domains 1)
- Fgg (fibrinogen gamma chain)
- Pgk1 (phosphoglycerate kinase 1)
- H2bc1 (H2B clustered histone 1)
- Apoh (apolipoprotein H)
- Plat (plasminogen activator, tissue)

GO term: zymogen activation
The proteolytic processing of an inactive enzyme to an active form.
Identifier: GO:0031638
Synonyms: zymogen activation by proteolytic cleavage
Parent terms: is a protein processing
Child terms with annotated genes: plasminogen activation (13); trypsinogen activation (1)
